Disease: Pneumoperitoneum
Species: Homo sapiens
Database: DisGeNET, all sources
UMLS: C0032320
Class: Disease or Syndrome

Score 0.1 to 0.3 (2):
EDN1, XDH

Score below 0.1, mostly text-mined (26):
CRP, ALPI, ALPP, CD47, CSF2, EGFR, ERBB2, F2, F3, HIF1A, HMGB1, IAPP, LAMC2, MMP2, MYC, NME1, SERPINE1, PLAT, PLAU, PLG, PRL, PTCH1, S100A12, TK1, BAG3,
MAGT1
